# ciliary stroma

Organism: Mus musculus
Source: Alliance of Genome Resources curated wild-type expression
Aspect: anatomical structure

Genes expressed here (3):
- Penk (preproenkephalin): (TS27, RNA in situ) PMID:11180952
- Cdh11 (cadherin 11): (TS27, RNA in situ) PMID:11180952
- Bsg (basigin): (TS27, immunohistochemistry) PMID:15037112

Identifier: EMAPA:35241
Parent terms: part of ciliary body
